# PURB (purine rich element binding protein B)

Organism: Homo sapiens
Source: ChEA3 tissue library, skin
Content: genes co-expressed with the factor in samples of this tissue

Co-expressed genes (300):
MED13 OSBPL8 MAP3K2 HOOK3 RELCH PANK3 USP12 ARL5A ZNRF2 SP3 ELK4 HIPK3 PCF11 ARAP2 NUFIP2 MAP3K1 MARCHF1 NHLRC2 FEM1B SPOPL TMEM65 CNOT6L ZDHHC20 UBE3A FRYL
DOCK9 NOTCH2 RB1 ARHGEF12 PIK3CB NAB1 AFF1 HIPK1 CTDSPL2 DYRK1A DDX3X ETV3 PPM1L BRAF PRKAA1 ATAD2B LRRC8B APPL1 FBXO28 TET3 DDI2 PPP4R3B ARFGEF1 PLEKHF2 AFTPH
EIF5 FAM135A ZNF770 OGFRL1 IPMK RASA2 ZBTB6 ITPRID2 ASXL2 PRKAR1A ZC3H11A CLASP2 NUDT4 RMND5A CLIP1 MPP7 ATP11B CPEB2 GAPVD1 EGLN1 BCL11B KIF5B LY75 DPP8 TET2
PLEKHA1 AKAP11 MIER3 HEATR5B NEBL STRN ZBTB33 DSG1 SMCHD1 EMB OPA1 TM9SF3 TAF1 HYCC2 FEM1C TMEM64 AP1G1 LNPEP TIAM1 PI4K2B EFR3A TRIM33 SLC30A1 CDK17 TANC1
CUL3 UBR3 ZNF24 DICER1 PGAP1 PUM2 BCL2 SELENOI YTHDC2 BRWD3 RORA CDK13 CD2AP JMY NIPAL1 LPP WDFY3 FBXL3 TMEM106B EPS15 GALNT1 AFF4 CLINT1 VCPIP1 LMBRD2
ZC3H12C RNF149 PTBP3 FAM91A1 CMPK1 ZNF507 SESN3 IL33 XRN1 RETREG1 ACTR3 SMAD5 SELENOP IQGAP1 HNRNPK PLEKHA2 PPP4R3A KLHL15 GPBP1L1 ATF7IP FBXO45 P2RY14 SLC44A1 ATG2B DSC3
LRRC58 ITM2B RNF144B CCSER2 KMT2E VPS36 TMPPE SLMAP RAP2A P2RY1 TMEM168 YTHDF3 CCDC6 MBTD1 ATP7A SLC19A2 CSF2RB AP1AR SMAD4 RAB14 AADACL2 TMEM123 FBXW7 PAQR3 KIF13A
TC2N GTF2A1 ZNF736 NCOA2 MREG PCGF5 TTC39B TPRG1 BACH1 GAN NFIB KRR1 PBRM1 CLCN3 SPPL2A SMIM13 UBN2 ATP2C1 FAM199X ZDHHC21 ZFP91 NCOA3 DDX6 ABLIM1 LRCH1
TAOK1 RAB10 STT3B CFAP97 REST CLEC5A ANGEL2 GRIP1 KDM7A ADSS2 CLPX ABCD3 MGAT4A SASH1 SIAH1 MSL2 MBNL3 ZBTB34 TAF4B SHTN1 RNASE6 KIF21A CPEB4 GABPA SPTBN1
UBL3 PPP1R2 CANX NFAT5 CCSAP RBM12B TNFRSF19 HOOK1 BRWD1 CCNT1 GCSAM HAL FAABTP RASAL2 EXOC8 ARHGAP5 MBOAT2 KLF3 WDR26 XPO4 SLC35A3 EPC2 NAA30 SLC30A9 GSK3B
PAFAH1B1 ATL2 AHR ARID1B GATM TJP1 ZRANB2 MFSD6 MAFB ENDOU MAP4K5 PPM1B C21orf91 UBP1 TRPM7 RAD23B FCER1A MAF ELOVL7 CMTM6 OTUD7A SUCO MOB1B RALGAPA1 FZD6
ZC3H6 KAT6A CPEB3 SUCNR1 CNOT6 MYLIP GAB1 GCH1 ANKRD12 EXOC6B PTGER3 SMARCAD1 RBM27 OTUD4 PRP4K SMG1 WAPL ARFGEF2 MS4A6A PCMTD1 ANO1 DLG2 TAB3 YTHDC1 ITGA9
